GO term: positive regulation of exosomal secretion
Species: Homo sapiens
Database: Gene Ontology annotations
Description: Any process that activates or increases the frequency, rate or extent of exosomal secretion.
Identifier: GO:1903543
Synonyms: positive regulation of exosomal secretory pathway; positive regulation of extracellular vesicular exosome secretion; positive regulation of secretion of exosome; up regulation of exosomal secretion; up regulation of exosomal secretory pathway; up regulation of extracellular vesicular exosome secretion
Parent terms: is a positive regulation of cellular component biogenesis; is a positive regulation of exocytosis; is a regulation of exosomal secretion
Regulates: positively regulates exosomal secretion
Aspect: biological process
Evidence codes: HDA high-throughput direct assay; IDA direct assay; IEA electronic annotation; IMP mutant phenotype; ISS sequence or structural similarity

Genes annotated directly (15):
- ATP13A2 (ATPase cation transporting 13A2): involved in, IDA (has input SNCA) PMID:24603074; IMP PMID:25392495; IEA
- CHMP2A (charged multivesicular body protein 2A): involved in, IMP PMID:22660413
- HGS (hepatocyte growth factor-regulated tyrosine kinase substrate): involved in, IMP PMID:24105262
- IFNG (interferon gamma): involved in, HDA PMID:11487543
- PDCD6IP (programmed cell death 6 interacting protein): involved in, IMP PMID:22660413
- RAB7A (RAB7A, member RAS oncogene family): involved in, IMP PMID:22660413
- SDC1 (syndecan 1): involved in, IMP PMID:22660413
- SDC4 (syndecan 4): involved in, IMP PMID:22660413
- SDCBP (syndecan binding protein): involved in, IMP PMID:22660413
- SMPD3 (sphingomyelin phosphodiesterase 3): involved in, ISS
- SNF8 (SNF8 subunit of ESCRT-II): involved in, IMP PMID:22660413
- STAM (signal transducing adaptor molecule): involved in, IMP PMID:24105262
- TSG101 (tumor susceptibility 101): involved in, IMP PMID:22660413; IMP PMID:24105262
- VPS4A (vacuolar protein sorting 4 homolog A): involved in, IMP PMID:22660413; IEA
- VPS4B (vacuolar protein sorting 4 homolog B): involved in, IMP PMID:22660413; IEA
